Organism: Homo sapiens
Source: Harmonizome dataset GeneSigDB Published Gene Signatures
Set type: PubMedID
Association: gene-PubMedID associations by PubMedID of publication reporting gene signature
Measurement: association by data aggregation

Genes (39):
SCFD1, ZBTB38, KYNU, COX7B, PENK, KLHL41, GPS1, RSL24D1, SYNJ2BP, MYO7A, AGPAT3, WBP4, NPEPPS, DUSP22, KLHL2, H1-2, DENND1B, CCSER2, ENSA, TULP3, U2SURP, SMPD1, ZMAT3, LZIC, VPS53,
RABL6, COX7C, SMURF1, SNX13, BLOC1S6, KLHL9, CCDC90B, ARPC3, COQ2, ANP32A, FRMD4A, CNOT2, ANKRD44, GPATCH2

Gene list: 18757432-Table2b
Study: PMID:18757432
Link: http://genesigdb.org/genesigdb/signaturedetail.jsp?signatureId=18757432-Table2b
